Organism: Rattus norvegicus
Source: Alliance of Genome Resources disease annotations
Evidence codes: IEA electronic annotation; IEP expression pattern

Associated genes (5):
- Bche (butyrylcholinesterase): marker, IEP PMID:21921108
- Mbl2 (mannose binding lectin 2): marker via orthology, IEA based on MBL2 (Hsa)
- Ada (adenosine deaminase): marker, IEP PMID:21320715
- F2 (coagulation factor II, thrombin): marker via orthology, IEA based on F2 (Hsa)
- Ache (acetylcholinesterase): marker, IEP PMID:21921108

Disease: leptospirosis
A primary bacterial infectious disease that involves systemic infection, has material basis in Leptospira, which is transmitted by contact with water, food, or soil containing urine from the infected animals. The infection has symptom jaundice, has symptom chills, has symptom fever, has symptom muscle pain, and has symptom hepatomegaly.
Identifier: DOID:2297
Synonyms: cane cutter fever; Fort Bragg fever; leptospira canicola infection; leptospira canicola infections; leptospiroses; leptospirosis canicola
Parent terms: is a primary bacterial infectious disease; is a Spirochaetales Infections; is a Gram-Negative Bacterial Infections
